Disease: congenital disorder of glycosylation type IIj
Species: Mus musculus
Database: Alliance of Genome Resources disease annotations
Description: A congenital disorder of glycosylation type II that has material basis in an autosomal recessive mutation of the COG4 gene on chromosome 16q22.1.
Identifier: DOID:0070262
Synonyms: carbohydrate deficient glycoprotein syndrome type IIj; CDG2J; CDG IIj; CDGIIj; CDG syndrome type IIj; COG4-CDG
Parent terms: is a congenital disorder of glycosylation type II; is a autosomal recessive disease
Evidence codes: IEA electronic annotation

Associated genes (2):
- Cog4 (component of oligomeric golgi complex 4): implicated via orthology, IEA based on COG4 (Hsa)
- Ctns (cystinosis, nephropathic): implicated via orthology, IEA based on ERS1 (Sce)
